Gene set: TG(14:0/20:4(8Z,11Z,14Z,17Z)/15:0)
Species: Homo sapiens
Database: Harmonizome dataset HMDB Metabolites of Enzymes
Link: http://www.hmdb.ca/metabolites/HMDB42812
Set type: metabolite
Association: protein-metabolite associations by manual literature curation
Measurement: association by literature curation

Genes (34):
- APOA1 (apolipoprotein A1)
- APOA4 (apolipoprotein A4)
- APOA5 (apolipoprotein A5)
- APOB (apolipoprotein B)
- APOC3 (apolipoprotein C3)
- APOE (apolipoprotein E)
- CD36 (CD36 molecule (CD36 blood group))
- CEL (carboxyl ester lipase)
- CES1 (carboxylesterase 1)
- CETP (cholesteryl ester transfer protein)
- CPT1A (carnitine palmitoyltransferase 1A)
- CPT1B (carnitine palmitoyltransferase 1B)
- CPT2 (carnitine palmitoyltransferase 2)
- DGAT1 (diacylglycerol O-acyltransferase 1)
- DGAT2 (diacylglycerol O-acyltransferase 2)
- LIPA (lipase A, lysosomal acid type)
- LIPC (lipase C, hepatic type)
- LIPE (lipase E, hormone sensitive type)
- LIPF (lipase F, gastric type)
- LIPG (lipase G, endothelial type)
- LPL (lipoprotein lipase)
- MGLL (monoglyceride lipase)
- MOGAT1 (monoacylglycerol O-acyltransferase 1)
- MOGAT2 (monoacylglycerol O-acyltransferase 2)
- MOGAT3 (monoacylglycerol O-acyltransferase 3)
- MTTP (microsomal triglyceride transfer protein)
- P4HB (prolyl 4-hydroxylase subunit beta)
- PLB1 (phospholipase B1)
- PNLIP (pancreatic lipase)
- PNLIPRP1 (pancreatic lipase related protein 1)
- PNLIPRP2 (pancreatic lipase related protein 2 (gene/pseudogene))
- PNPLA3 (patatin like domain 3, 1-acylglycerol-3-phosphate O-acyltransferase)
- PNPLA4 (patatin like domain 4, phospholipase and triacylglycerol lipase)
- SLC27A1 (solute carrier family 27 member 1)
